PMC7877185 F3
Homo sapiens, Enrichr library PFOCR Pathways 2023

Study: PMC7877185
Set type: genes read from a pathway figure of a published paper
Resource: https://pfocr.wikipathways.org/

Genes (35):
BRD4 HMGA2 PTEN RUNX2 SMS-PS TGFBR3 EGF ZEB2 SMAD3 MMP2 TGFBR2 ZEB1 MAK MMP9 EGFR MMP7 SMAD2 ADAM15 SLC12A5 MMP11 EZH2 NDRG1 CDH1 MYEOV SMS
MADD FOXO1 GSK3B MTDH TGFBR1 CDH2 MTOR ZFHX4 SMAD4 GSKIP
